microRNA set: aromatic amino acid transport (GO:0015801)
Species: Mus musculus
Database: miEAA, GO Annotations indirect mature

microRNAs (15):
- mmu-miR-466e-3p
- mmu-miR-466c-3p
- mmu-miR-466f-3p
- mmu-miR-329-3p
- mmu-miR-297b-3p
- mmu-miR-466m-3p
- mmu-miR-466b-3p
- mmu-miR-466d-3p
- mmu-miR-466a-3p
- mmu-miR-362-3p
- mmu-miR-466i-3p
- mmu-miR-1b-5p
- mmu-miR-466o-3p
- mmu-miR-467g
- mmu-miR-466p-3p
